sclerosisrelated
Homo sapiens, Harmonizome dataset GeneRIF Biological Term Annotations

Set type: biological term
Association: gene-biological term associations from literature-supported statements describing functions of genes
Measurement: association by literature curation

Genes (9):
CAV1, CCL18, CD226, HLA-DRB5, NLRP1, NOS2, SFTPD, SOD1, TNF
